# Igbo Ora virus nonstructural protein 2

Organism: Homo sapiens
Source: Enrichr library Virus-Host PPI P-HIPSTer 2020
Set type: human proteins that interact, or are predicted to interact, with a virus or viral protein
Resource: http://phipster.org/

Genes (13):
YWHAZ, SIRT1, YWHAG, BRCA1, ELAVL1, SFN, YWHAQ, GRB2, YWHAH, YWHAE, ITGA4, PFAS, YWHAB
